Disease: Paget disease of bone 5
Species: Rattus norvegicus
Database: Alliance of Genome Resources disease annotations
Description: A Paget's disease of bone that is characterized by short stature, progressive long bone deformities, fractures, vertebral collapse, skull enlargement, and hyperostosis with progressive deafness and that has material basis in osteoprotegerin deficiency caused by homozygous or compound heterozygous mutation in the TNFRSF11B gene on chromosome 8q24.
Identifier: DOID:0081368
Synonyms: chronic congenital idiopathic hyperphosphatasemia; familial idiopathic hyperphosphatasemia; familial idiopathic hyperphosphatasia; familial osteoectasia; hereditary hyperphosphatasia; hyperostosis corticalis deformans juvenilis
Parent terms: is a autosomal recessive disease; is a Paget disease of bone
Evidence codes: IEA electronic annotation

Associated genes (1):
- Tnfrsf11b (TNF receptor superfamily member 11B): implicated via orthology, IEA based on TNFRSF11B (Hsa)
